protoporphyria, erythropoietic, 2
Homo sapiens, GenCC gene-disease validity submissions

Identifier: MONDO:0060729

Genes (1):
- CLPX (caseinolytic mitochondrial matrix peptidase chaperone subunit X): strong (autosomal dominant, Labcorp Genetics (formerly Invitae)) PMID:28874591
